GO term: visceral muscle development
Species: Mus musculus
Database: Gene Ontology annotations
Description: The process whose specific outcome is the progression of the visceral muscle over time, from its formation to the mature structure.
Identifier: GO:0007522
Parent terms: is a muscle organ development
Aspect: biological process
Evidence codes: IMP mutant phenotype

Genes annotated directly (1):
- Myh6 (myosin, heavy polypeptide 6, cardiac muscle, alpha): acts upstream of or within, IMP PMID:11708849
